Organism: Homo sapiens
Source: Enrichr library Rare Diseases GeneRIF ARCHS4 Predictions
Set type: genes associated with a disease
Resource: https://www.ncbi.nlm.nih.gov/gene/about-generif

Genes (200):
PLGLB2, SERPINA11, PCK2, FGL1, F10, APOC2, HRG, IGFALS, HSD17B6, GCKR, ANGPTL3, SLCO1B1, APOC1, NR1H4, TF, GLYATL1, MASP2, UROC1, PLG, F5, CPB2, CYP2D6, APOA5, SERPINA10, F9,
FGFR4, CYP8B1, CFHR3, ASGR1, SULT2A1, C8G, SLC38A3, FGB, UNC93A, FGG, SLC39A14, AHSG, ABCB4, AADAC, ACSM2B, KLKB1, MAT1A, F13B, OAF, CYP2A6, APOA2, VTN, FTCD, APOC4-APOC2, F12,
ADH4, C2, F2, SERPIND1, C5, HGFAC, C8A, MBL2, SERPINA7, ALDH4A1, GLYAT, RBP4, HPR, TMPRSS6, ANG, ADH6, HPN, MST1, UGT2B15, HAO2, TDO2, GPX2, AOX1, C4B, UGT2B10,
APOC4, CYP4A22, HNF4A, CFHR2, SERPINA3, ACSM2A, KNG1, INHBC, ABCC6, CFH, ACOT12, CFI, SARDH, APOM, DPYS, C1R, CFB, SERPINC1, GC, UGT1A9, ITIH3, SERPING1, HYAL1, BHMT2, SLC28A1,
OTC, FGA, FMO5, CPN2, SERPINA4, C6, SERPINF2, BAAT, TMEM176A, APCS, APOC3, C4BPA, ARSL, CPN1, AGXT, UGT2B4, CFHR5, PROC, APOH, ASGR2, ABCC6P1, ACSM5, GBP7, AGXT2, SERPINA5,
MTND4P20, ABCG5, C3, TM4SF5, SAA4, SHMT1, PAH, PIPOX, CYP4A11, ARG1, RARRES2, NAT2, ANGPTL8, CYP2E1, CP, C4BPB, EHHADH, SLC2A2, AKR1C4, MLXIPL, FETUB, RP4-608O15.3, ITIH1, CFHR1, F7,
UGT1A1, SLC22A1, C8B, GYS2, PLA2G12B, VNN1, CYP2C9, HAO1, AMBP, HPX, CYP2C8, CRYAA, SLC22A7, SEC16B, AFM, FMO3, HPD, MST1P2, AGT, ALB, SLC25A47, F11, C1S, ITIH2, CFHR4,
HP, HABP2, ORM1, PRODH2, ABCG8, C9, C1RL, A1CF, GJB1, G6PC1, ORM2, HGD, DIO1, UGT1A4, RDH16, ITIH4, ACOX2, UGT2B7, ADH1A, APOF, SLC10A1, SMLR1, ABCC2, C3P1, C4A

Gene list: Internal carotid agenesis
